Gene set: MP:0009709 hydrometra
Species: Mus musculus
Database: Enrichr library MGI Mammalian Phenotype 2017
Set type: genes associated with a phenotype

Genes (10):
Lpin2 Gdf2 Gjb4 Nphp1 Asic4 Csf3r Bpifb1 Trappc2 Dact1 Efna5
